Organism: Homo sapiens
Source: miEAA, GO Annotations indirect mature

microRNAs (64):
- hsa-miR-140-3p
- hsa-miR-192-5p
- hsa-miR-204-5p
- hsa-miR-211-5p
- hsa-miR-215-5p
- hsa-miR-221-3p
- hsa-miR-221-5p
- hsa-miR-222-3p
- hsa-miR-224-3p
- hsa-miR-3117-5p
- hsa-miR-3121-5p
- hsa-miR-3123
- hsa-miR-3124-3p
- hsa-miR-3176
- hsa-miR-3187-3p
- hsa-miR-3663-5p
- hsa-miR-3692-3p
- hsa-miR-374c-3p
- hsa-miR-3922-3p
- hsa-miR-3925-5p
- hsa-miR-3927-3p
- hsa-miR-412-3p
- hsa-miR-4287
- hsa-miR-4435
- hsa-miR-4451
- hsa-miR-4469
- hsa-miR-4639-3p
- hsa-miR-4640-5p
- hsa-miR-4685-3p
- hsa-miR-4694-3p
- hsa-miR-4701-5p
- hsa-miR-4726-5p
- hsa-miR-4755-3p
- hsa-miR-4757-5p
- hsa-miR-4778-3p
- hsa-miR-4781-3p
- hsa-miR-514a-3p
- hsa-miR-514b-3p
- hsa-miR-515-5p
- hsa-miR-519d-5p
- hsa-miR-519e-5p
- hsa-miR-522-3p
- hsa-miR-548s
- hsa-miR-5695
- hsa-miR-588
- hsa-miR-6079
- hsa-miR-6131
- hsa-miR-6508-3p
- hsa-miR-671-5p
- hsa-miR-6724-5p
- hsa-miR-6744-3p
- hsa-miR-6754-3p
- hsa-miR-6757-3p
- hsa-miR-6773-5p
- hsa-miR-6828-5p
- hsa-miR-6831-5p
- hsa-miR-6832-5p
- hsa-miR-6837-3p
- hsa-miR-6843-3p
- hsa-miR-6848-3p
- hsa-miR-6867-3p
- hsa-miR-6878-3p
- hsa-miR-7113-3p
- hsa-miR-8073

microRNA set: convergent extension involved in gastrulation (GO:0060027)
